Organism: Mus musculus
Source: Enrichr library ChEA 2022
Set type: target genes near binding peaks of a transcription factor in ChIP experiments
Resource: https://maayanlab.cloud/chea3/

Genes (67):
- Abhd6 (abhydrolase domain containing 6)
- Atxn7l3b (ataxin 7-like 3B)
- Bard1 (BRCA1 associated RING domain 1)
- Bbox1 (gamma-butyrobetaine hydroxylase 1)
- Cadps (Ca2+-dependent secretion activator)
- Cdk5rap2 (CDK5 regulatory subunit associated protein 2)
- Cdk8 (cyclin dependent kinase 8)
- Chl1 (cell adhesion molecule L1-like)
- Clk3 (CDC-like kinase 3)
- Dis3l (DIS3 like exosome 3'-5' exoribonuclease)
- Dlgap2 (DLG associated protein 2)
- Eif4enif1 (eukaryotic translation initiation factor 4E nuclear import factor 1)
- Filip1l (filamin A interacting protein 1-like)
- Greb1 (gene regulated by estrogen in breast cancer protein)
- Gria1 (glutamate receptor, ionotropic, AMPA1 (alpha 1))
- Hectd1 (HECT domain E3 ubiquitin protein ligase 1)
- Hs6st3 (heparan sulfate 6-O-sulfotransferase 3)
- Hsd11b1 (hydroxysteroid 11-beta dehydrogenase 1)
- Immp2l (IMP2 inner mitochondrial membrane peptidase-like (S. cerevisiae))
- Ino80d (INO80 complex subunit D)
- Kcnh1 (potassium voltage-gated channel, subfamily H (eag-related), member 1)
- Kctd16 (potassium channel tetramerisation domain containing 16)
- Kdelr1 (KDEL (Lys-Asp-Glu-Leu) endoplasmic reticulum protein retention receptor 1)
- Kif26b (kinesin family member 26B)
- Lama1 (laminin, alpha 1)
- Lars2 (leucyl-tRNA synthetase, mitochondrial)
- Litaf (LPS-induced TN factor)
- Lrp1b (low density lipoprotein-related protein 1B)
- Map2k6 (mitogen-activated protein kinase kinase 6)
- Mcm10 (minichromosome maintenance 10 replication initiation factor)
- Mdga2 (MAM domain containing glycosylphosphatidylinositol anchor 2)
- Mid1 (midline 1)
- Myo3a (myosin IIIA)
- Nalcn (sodium leak channel, non-selective)
- Nedd4l (neural precursor cell expressed, developmentally down-regulated gene 4-like)
- Pafah1b1 (platelet-activating factor acetylhydrolase, isoform 1b, subunit 1)
- Patz1 (POZ (BTB) and AT hook containing zinc finger 1)
- Pcbp2 (poly(rC) binding protein 2)
- Pde1c (phosphodiesterase 1C)
- Pgk1 (phosphoglycerate kinase 1)
- Plxnc1 (plexin C1)
- Ppp1r9a (protein phosphatase 1, regulatory subunit 9A)
- Ppp2r2b (protein phosphatase 2, regulatory subunit B, beta)
- Prcc (papillary renal cell carcinoma (translocation-associated))
- Pkd1 (polycystin 1, transient receptor potential channel interacting)
- Psmd3 (proteasome (prosome, macropain) 26S subunit, non-ATPase, 3)
- Ptprm (protein tyrosine phosphatase receptor type M)
- Rims1 (regulating synaptic membrane exocytosis 1)
- Rnf7 (ring finger protein 7)
- Ror2 (receptor tyrosine kinase-like orphan receptor 2)
- Ros1 (Ros1 proto-oncogene, receptor tyrosine kinase)
- Sall4 (spalt like transcription factor 4)
- Sfi1 (Sfi1 homolog, spindle assembly associated (yeast))
- Smo (smoothened, frizzled class receptor)
- Socs6 (suppressor of cytokine signaling 6)
- Sorcs1 (sortilin-related VPS10 domain containing receptor 1)
- Sulf2 (sulfatase 2)
- Tmem125 (transmembrane protein 125)
- Tmprss9 (transmembrane protease, serine 9)
- Trhde (TRH-degrading enzyme)
- Usp6nl (USP6 N-terminal like)
- Vcp (valosin containing protein)
- Wnt7b (WNT family member 7B)
- Wwox (WW domain-containing oxidoreductase)
- Zc3h7a (zinc finger CCCH type containing 7 A)
- Zfx (zinc finger protein X-linked)
- Zscan10 (zinc finger and SCAN domain containing 10)

Gene set: ZFP322A 24550733 ChIP-Seq MESCs Mouse
Study: PMID:24550733
